Panel: Blepharophimosis
Organism: Homo sapiens
Source: PanelApp Australia gene panels (green: diagnostic grade; amber: borderline; red: low evidence)
This panel contains genes associated with syndromic and non-syndromic blepharophimosis.
Parent terms: is a Ophthalmological disorders

Genes on the panel (23):
- BRPF1 (bromodomain and PHD finger containing 1): green, (monoallelic; Intellectual developmental disorder with dysmorphic facies and ptosis, MIM#	617333; MONDO:0015022) PMID:27939640 PMID:27939639
- COLEC10 (collectin subfamily member 10): green, (biallelic; 3MC syndrome 3, MIM#	248340)
- COLEC11 (collectin subfamily member 11): green, (biallelic; 3MC syndrome 2, MIM#	265050)
- ERCC1 (ERCC excision repair 1, endonuclease non-catalytic subunit): green, (biallelic; Cerebrooculofacioskeletal syndrome 4, MIM#	610758)
- ERCC2 (ERCC excision repair 2, TFIIH core complex helicase subunit): red, (biallelic; Cerebrooculofacioskeletal syndrome 2, MIM#	610756) PMID:11443545
- ERCC5 (ERCC excision repair 5, endonuclease): green, (biallelic; Cerebrooculofacioskeletal syndrome 3,MIM#	616570)
- ERCC6 (ERCC excision repair 6, chromatin remodeling factor): green, (biallelic; Cerebrooculofacioskeletal syndrome 1, MIM#	214150)
- FOXL2 (forkhead box L2): green, (monoallelic; Blepharophimosis, epicanthus inversus, and ptosis, type 1 with premature ovarian insufficiency (POI) and type II without POI (MIM# 110100)) PMID:31077882 PMID:18642388
- HSPG2 (heparan sulfate proteoglycan 2): green, (biallelic; Schwartz-Jampel syndrome, type 1, MIM# 255800; MONDO:0009717) PMID:11101850 PMID:16927315
- HUWE1 (HECT, UBA and WWE domain containing E3 ubiquitin protein ligase 1): green, (x-linked; Mental retardation, X-linked syndromic, Turner type, MIM# 309590; MONDO:0010407) PMID:18252223 PMID:29180823
- KANSL1 (KAT8 regulatory NSL complex subunit 1): green, (monoallelic; Koolen-De Vries syndrome, MIM# 610443; MONDO:0012496) PMID:19447831 PMID:22544367
- KAT6B (lysine acetyltransferase 6B): green, (monoallelic; SBBYSS syndrome, MIM# 603736; MONDO:0011365) PMID:32424177
- MASP1 (MBL associated serine protease 1): green, (biallelic; 3MC syndrome 1, MIM# 257920; MONDO:0009770) PMID:26789649 PMID:21258343
- MED12 (mediator complex subunit 12): green, (x-linked; Ohdo syndrome, X-linked, MIM# 300895)
- MYH3 (myosin heavy chain 3): green, (monoallelic; Arthrogryposis, distal, type 2A (Freeman-Sheldon), MIM# 193700)
- PIEZO2 (piezo type mechanosensitive ion channel component 2): green, (monoallelic; Marden-Walker syndrome, MIM# 248700; Arthrogryposis, distal, type 5, MIM# 108145)
- POGZ (pogo transposable element derived with ZNF domain): amber, (monoallelic; White-Sutton syndrome, MIM# 616364; MONDO:0014606) PMID:33098347 PMID:31782611
- RERE (arginine-glutamic acid dipeptide repeats): green, (monoallelic; Neurodevelopmental disorder with or without anomalies of the brain, eye, or heart, MIM# 616975) PMID:27087320 PMID:23451234
- SCARF2 (scavenger receptor class F member 2): green, (biallelic; Van den Ende-Gupta syndrome, MIM# 600920) PMID:20887961 PMID:23808541
- SMARCA2 (SWI/SNF related BAF chromatin remodeling complex subunit ATPase 2): green, (monoallelic; Blepharophimosis-intellectual disability syndrome (BIS), MIM#619293) PMID:32694869
- TLK2 (tousled like kinase 2): green, (monoallelic; Mental retardation, autosomal dominant 57, MIM# 618050) PMID:29861108
- TRAF7 (TNF receptor associated factor 7): green, (monoallelic; Cardiac, facial, and digital anomalies with developmental delay, MIM# 618164) PMID:32376980
- UBE3B (ubiquitin protein ligase E3B): green, (biallelic; Kaufman oculocerebrofacial syndrome, MIM# 244450; MONDO:0009485) PMID:23200864 PMID:23200864
